Organism: Homo sapiens
Source: Enrichr library Rummagene transcription factors
Set type: gene sets mined from supplementary tables of open-access papers
Resource: https://rummagene.com/

Genes (116):
LMAN2, STK26, GRINA, STXBP2, MNDA, GLCCI1, SZT2, NUP214, FBXO44, GNG2, RAP2C, SCRIB, DLG4, KLRG1, KIAA0930, SLC75A1, RAB27A, CLCN7, ELL, DOK2, GNB2, ARID5A, MTCH1, ARHGDIA, SYT11,
WWP2, CYRIB, GZMM, TNK2, ZYX, PPP1R9B, ST3GAL2, MAPK1, SDF4, PTGDR, HPS6, PKN1, KLHL22, FBXW5, CDK17, OTUB1, ESRRA, PRR12, ZC3H3, HFE, DEF6, FLII, FBRS, P2RX1, AP5Z1,
USP20, TGFBR1, TBC1D9B, PISD, MSL2, CPD, MYO18A, SNRNP70, LTBP4, DOT1L, PNPLA6, SMARCA5, PYHIN1, ARHGEF11, FKBP8, MGRN1, ADAMTSL4, RABEP2, EPS15, IDS, DDX60, PLD3, ABR, SLC12A9, RB1CC1,
TRPV2, CORO1B, FGD3, ZSWIM8, BRAT1, SELENOO, SYMPK, SH2D1B, MID1IP1, STRN4, LMF2, UBXN11, VCPIP1, CHMP1A, CBFA2T3, ZNF646, ATG2A, SLC12A7, KDM6B, GTPBP2, PIP5K1C, SYTL2, MFN2, MAP7D1, SLC25A11,
FZR1, ID2, ATP13A3, PKD1, METRNL, PKM, ADAP1, INTS1, ELF1, TTYH3, DR1, MED25, CAPN15, MAP3K11, PPP6R2, MOGS

Gene set: PMC3728595-srep02327-s1.pdf-1622-ZBTB7B ZBTB7B
Study: PMC3728595
